microRNA set: calcium-dependent activation of synaptic vesicle fusion (GO:0099502)
Species: Mus musculus
Database: miEAA, GO Annotations indirect mature

microRNAs (23):
mmu-miR-324-3p, mmu-miR-7b-5p, mmu-miR-770-3p, mmu-miR-466i-3p, mmu-miR-124-3p, mmu-miR-34b-5p, mmu-miR-541-5p, mmu-miR-329-3p, mmu-miR-340-5p, mmu-miR-24-3p, mmu-miR-19b-3p, mmu-miR-411-5p, mmu-miR-466o-3p, mmu-miR-362-3p, mmu-miR-34a-5p, mmu-miR-17-5p, mmu-miR-299a-3p, mmu-miR-301b-3p, mmu-miR-149-5p, mmu-miR-181a-5p, mmu-miR-3097-5p, mmu-miR-26a-5p, mmu-miR-466m-3p
